GO term: ribosomal small subunit assembly
Species: Canis lupus familiaris
Database: Gene Ontology annotations
Description: The aggregation, arrangement and bonding together of constituent RNAs and proteins to form the small ribosomal subunit.
Identifier: GO:0000028
Parent terms: is a protein-RNA complex assembly; part of ribosome assembly; part of ribosomal small subunit biogenesis
Child terms with annotated genes: cytosolic small ribosomal subunit assembly (3); mitochondrial small ribosomal subunit assembly (6)
Aspect: biological process
Evidence codes: IBA biological aspect of ancestor; IEA electronic annotation

Genes annotated directly (3):
- ERAL1 (Era like 12S mitochondrial rRNA chaperone 1): involved in, IBA; IEA
- RPSA (ribosomal protein SA): involved in, IBA; IEA
- RPS28 (ribosomal protein S28): involved in, IBA; IEA

Genes annotated directly: involved in, IEA (7):
A0A8I3PP26, A0A8I3PQX4, LOC100856351, PWP2, RPS15, RPS19, RRP7

Genes annotated directly: involved in, IBA (5):
- A0A8I3NGL6
- A0A8I3P308
- A0A8I3PI52
- LOC106559170 (40S ribosomal protein SA-like)
- RPS14 (ribosomal protein S14)

Further genes annotated to more specific terms (8):
MCAT, ABT1, TFB1M, RBFA, NOA1, XRCC5, PRKDC, METTL17
